Transcription factor: SFMBT1 (Scm like with four mbt domains 1) (part 2 of 2)
Species: Homo sapiens
Database: TFLink, small- and large-scale evidence

Targets, continued:
MTCH1, MTCH2, MTCL2, MTERF4, MTF1, MTF2, MTFP1, MTG1, MTHFD1, MTHFD1L, MTHFD2L, MTHFS, MTIF3, MTMR12, MTMR4, MTMR9, MTOR, MTRES1, MTRF1L, MTRFR, MTRR, MTUS1, MUC1, MUC19, MUCL3,
MUS81, MUTYH, MXD4, MXI1, MYADM, MYCL, MYH10, MYH9, MYL11, MYL12B, MYLIP, MYNN, MYO10, MYO1B, MYO1E, MYO5A, MYO9B, MYPOP, MZF1, MZT2B, NAA15, NAA20, NAA38, NAA40, NAA50,
NAB2, NABP1, NAP1L1, NAPA, NAPEPLD, NAPG, NARF, NARS2, NAXD, NAXE, NBR1, NCAPD2, NCAPH, NCBP1, NCBP2, NCBP2AS2, NCK1, NCOA1, NCOA3, NCOA4, NCOA5, NCR3LG1, NCSTN, NDFIP2, NDRG1,
NDST2, NDUFA12, NDUFA2, NDUFA8, NDUFAF1, NDUFAF3, NDUFAF6, NDUFAF7, NDUFB10, NDUFB2, NDUFB3, NDUFB5, NDUFB9, NDUFC1, NDUFC2, NDUFC2-KCTD14, NDUFS1, NDUFS3, NDUFS7, NDUFV3, NEDD1, NEGR1, NEK1, NEK7, NELFA,
NELFB, NEMP1, NEMP2, NEO1, NETO2, NFATC2IP, NFE2L1, NFIA, NFIB, NFKB2, NFKBIA, NFS1, NFX1, NFYA, NHERF1, NHERF2, NHLRC2, NHLRC3, NHS, NIBAN2, NIP7, NIPAL1, NIPAL3, NIPBL, NIT2,
NKAP, NKTR, NKX3-1, NLK, NLRC5, NLRP10, NLRP11, NMNAT1, NMRK1, NMT1, NOD1, NOG, NOL3, NOL4L, NOL8, NOP10, NOP14, NOP16, NOPCHAP1, NOS1AP, NOTCH1, NOXA1, NPAS2, NPC1, NPDC1,
NPHP3, NPHP4, NPL, NPR1, NPR2, NPR3, NR2C2, NR2F1, NR2F2, NR4A2, NR4A3, NR6A1, NRDC, NREP, NRIP1, NRXN2, NSD2, NSD3, NSL1, NSMAF, NSMCE2, NSMCE4A, NSUN2, NSUN3, NT5C,
NTMT1, NTPCR, NUBP2, NUCB2, NUCKS1, NUDCD2, NUDT1, NUDT15, NUDT18, NUDT19, NUDT3, NUDT9, NUP107, NUP133, NUP153, NUP188, NUP214, NUP37, NUP50, NUP58, NUP85, NUP98, NUTM1, NVL, NXF1,
OARD1, OAZ1, OCEL1, ODAD1, ODAD3, ODR4, OFD1, OGDH, OGFOD2, OGFRL1, OGG1, OGT, OLA1, ONECUT2, OPA1, OPHN1, OPRL1, ORAI1, ORC6, ORMDL1, ORMDL2, OS9, OSBPL1A, OSBPL6, OSCP1,
OSER1, OSGEP, OSGIN2, OSMR, OSR2, OST4, OSTF1, OTUD4, OTUD7B, OTULIN, OXCT1, P2RY6, P3H1, P3H4, P4HA1, P4HB, P4HTM, PAAF1, PAAT, PABIR1, PABPC1, PABPN1, PACSIN3, PAF1, PAFAH1B1,
PAFAH2, PAK2, PAK4, PALB2, PALS1, PAN2, PANK1, PANO1, PANX1, PAQR4, PARD3B, PARD6A, PARD6B, PARL, PARP1, PARP2, PARP3, PARP4, PARP6, PARPBP, PAXIP1, PBX3, PCBD2, PCBP4, PCDH7,
PCDH9, PCDHB1, PCF11, PCGF5, PCID2, PCLAF, PCM1, PCNA, PCNP, PCNT, PCNX4, PCYOX1L, PCYT1A, PDCD2, PDCD2L, PDCD4, PDCD5, PDCD6, PDCD6IP, PDCD7, PDE2A, PDE3A, PDE4A, PDE6D, PDE8A,
PDGFA, PDGFB, PDHA1, PDIA3, PDIA4, PDK1, PDK3, PDRG1, PDS5A, PDXDC1, PDXK, PDXP, PDZD2, PDZD8, PDZD9, PEAK1, PEAR1, PEBP1, PEBP4, PEDS1-UBE2V1, PELO, PEMT, PER1, PER3, PET117,
PEX13, PEX26, PEX3, PEX39, PFKM, PFN1, PFN2, PGAM5, PGAP2, PGAP3, PGBD2, PGBD4, PGLS, PGM1, PGM2L1, PGP, PGPEP1, PGRMC1, PHB2, PHC3, PHETA1, PHF13, PHF21A, PHF3, PHF8,
PHGDH, PHIP, PHKA2, PHLDA3, PHOSPHO2, PHPT1, PHTF1, PHTF2, PHYH, PI4K2A, PIAS1, PIAS3, PIAS4, PIDD1, PIERCE1, PIERCE2, PIEZO1, PIGA, PIGB, PIGBOS1, PIGC, PIGH, PIGL, PIGS, PIGU,
PIGZ, PIK3AP1, PIK3C2B, PIK3CB, PIK3IP1, PIK3R1, PIK3R3, PIKFYVE, PIM3, PIN1, PIN4, PINX1, PIP5K1A, PIPOX, PIR, PITPNC1, PITPNM1, PITPNM2, PJA2, PKM, PKN2, PKN3, PKP4, PLAA, PLAAT3,
PLAG1, PLCD1, PLCD3, PLCL1, PLCXD2, PLD3, PLEC, PLEKHA1, PLEKHA3, PLEKHA6, PLEKHB2, PLEKHF2, PLEKHH1, PLEKHM2, PLIN3, PLK2, PLK3, PLLP, PLPP1, PLPP3, PLPP5, PLS1, PLSCR1, PLSCR4, PLXND1,
PM20D2, PMEL, PMF1, PMPCA, PMS1, PMVK, PNKD, PNKP, PNN, PNRC1, POC1A, POC1B, POC1B-GALNT4, POFUT1, POFUT3, POFUT4, POGK, POGLUT1, POGLUT2, POLA1, POLD3, POLDIP2, POLE2, POLE3, POLG,
POLG2, POLH, POLK, POLR1F, POLR1G, POLR1H, POLR2A, POLR3A, POLR3B, POLR3C, POLR3D, POLR3E, POMK, POMT2, PON3, POP4, POP7, POR, POU2F1, PPA2, PPAN, PPARG, PPCDC, PPDPF, PPFIA1,
PPFIA2, PPFIA3, PPIA, PPIC, PPIF, PPIP5K2, PPM1A, PPM1D, PPM1H, PPM1K, PPM1L, PPME1, PPOX, PPP1R13B, PPP1R13L, PPP1R15B, PPP1R26, PPP1R35, PPP1R37, PPP1R3B, PPP1R3D, PPP1R9B, PPP2CA, PPP2CB, PPP2R1A,
PPP2R5A, PPP2R5B, PPP2R5E, PPP3CC, PPP4R1, PPP4R3A, PPP5D1P, PPP6C, PPP6R1, PPP6R2, PPP6R3, PPWD1, PQBP1, PRADC1, PRC1, PRDM1, PRDM4, PRDX1, PRDX2, PRDX5, PRELID2, PREP, PREX1, PRICKLE3, PRKAA1,
PRKAA2, PRKAB1, PRKAB2, PRKAG2, PRKAR1A, PRKAR2A, PRKCD, PRKCI, PRKCSH, PRKCZ, PRKDC, PRMT6, PROSER1, PROSER2, PRPF18, PRPF40A, PRPF40B, PRPF6, PRPSAP1, PRR11, PRRC2B, PRRG1, PRRG4, PRSS21, PRSS27,
PRTG, PSAT1, PSIP1, PSMA1, PSMA2, PSMA3, PSMA5, PSMA7, PSMB1, PSMB7, PSMB9, PSMC3, PSMC3IP, PSMC5, PSMD1, PSMD3, PSMD5, PSMD9, PSME1, PSRC1, PSTK, PTBP1, PTBP3, PTCH1, PTDSS2,
PTEN, PTGER4, PTGES2, PTGR2, PTGR3, PTGS2, PTK6, PTMS, PTOV1, PTP4A1, PTP4A2, PTPDC1, PTPMT1, PTPN1, PTPN18, PTPN21, PTPN6, PTPN9, PTRH1, PTRH2, PTRHD1, PTTG1IP, PUM1, PURB, PUS1,
PUS7, PUSL1, PWWP2A, PXT1, PYCR1, PYCR2, PYGL, PYROXD1, QKI, QSOX1, R3HDM1, RAB10, RAB11FIP1, RAB11FIP3, RAB14, RAB1A, RAB23, RAB27A, RAB2A, RAB30, RAB3GAP2, RAB5A, RAB5B, RAB5IF, RAB8A,
RABEPK, RABGAP1L, RABIF, RAC3, RACK1, RAD23B, RAD50, RAD51AP1, RAD52, RAD9A, RAD9B, RAF1, RAG1, RALA, RALGDS, RALGPS1, RANBP6, RANBP9, RAP2A, RAP2B, RAPGEF3, RAPGEF6, RARS1, RASA1, RASAL2,
RASD1, RASEF, RASSF1, RASSF8, RAVER2, RB1, RBBP4, RBBP5, RBBP9, RBIS, RBL1, RBM10, RBM12B, RBM14, RBM15, RBM25, RBM33, RBM39, RBM4, RBM4B, RBM8A, RBP4, RBPJ, RBPMS, RBX1,
RC3H2, RCAN3, RCCD1, RCN2, RCOR1, RCOR2, RCOR3, RDH14, REEP1, RELA, RELT, REPIN1, RER1, RERE, RESF1, RETREG2, REV1, REV3L, REX1BD, REXO1, REXO4, RFESD, RFK, RFX1, RFX3,
RFX7, RGL1, RGS10, RGS12, RGS13, RGS16, RGS19, RGS2, RGS3, RGS5, RGS6, RHBDL1, RHCE, RHEBL1, RHOBTB1, RHOD, RHOF, RHOG, RHOT1, RHOT2, RHOV, RIC8B, RICTOR, RIF1, RIGI,
RIMKLB, RIMOC1, RINT1, RIOX1, RIPK1, RIPK2, RIPK4, RITA1, RLIG1, RMC1, RMND1, RMND5B, RMP64, RNASEH2C, RNF103, RNF115, RNF125, RNF130, RNF138, RNF139, RNF151, RNF167, RNF168, RNF169, RNF170,
RNF181, RNF187, RNF207, RNF216, RNF4, RNF41, RNF7, RNFT2, RNGTT, RNPS1, RO60, ROCK2, ROGDI, ROMO1, ROR1, RP1L1, RP2, RP9, RPA2, RPAP2, RPAP3, RPF1, RPL13A, RPL18, RPL18A,
RPL22L1, RPL26, RPL27, RPL28, RPL35, RPL35A, RPL36A, RPL36A-HNRNPH2, RPL37, RPL39, RPL3L, RPL6, RPL7, RPL7L1, RPLP1, RPLP2, RPN1, RPP38, RPRD1B, RPS12, RPS13, RPS16, RPS19BP1, RPS2, RPS26,
RPS4X, RPS6KA5, RPS7, RPS9, RPSA, RPTOR, RPUSD2, RRAGA, RRAGC, RRM2, RRM2B, RRP15, RRP8, RRP9, RRS1, RSBN1, RSF1, RSRC1, RSRP1, RTCB, RTL10, RTN3, RTTN, RUBCN, RUSC2,
RUVBL1, RUVBL2, RWDD1, RWDD2B, RWDD3, RXRA, S100A1, S100A10, S100A11, S100A14, S100A16, S100A3, S100P, S1PR1, SAAL1, SAC3D1, SACK1B, SACK1D, SACM1L, SAE1, SAFB, SALL4, SAMD10, SAMD11, SAMD4A,
SAMM50, SAPCD2, SARAF, SARNP, SASS6, SAT2, SAV1, SAXO1, SAXO2, SAXO6, SBF2, SCAF4, SCAI, SCAMP1, SCAMP5, SCAPER, SCD, SCLY, SCO2, SCYL3, SDC1, SDCCAG8, SDF2L1, SDF4, SDHA,
SDHAF1, SEC13, SEC14L1, SEC14L3, SEC16A, SEC22A, SEC22B, SEC23IP, SEC61G, SEC63, SECISBP2, SECISBP2L, SELENOF, SELENOH, SELENOS, SEMA3A, SEMA4A, SENP1, SENP3, SENP3-EIF4A1, SEPTIN2, SEPTIN7, SEPTIN9, SERBP1, SERGEF,
SERINC4, SERP1, SERPINB6, SERPINB8, SERPINE1, SERPINI2, SERTAD1, SERTAD2, SESN1, SESN2, SETBP1, SETD1A, SETD1B, SETD2, SETD3, SETD4, SETD5, SETD6, SETDB1, SETDB2, SEZ6L2, SF1, SF3A1, SF3A2, SF3A3,
SF3B1, SF3B2, SF3B4, SF3B6, SFMBT1, SFR1, SFT2D2, SFXN2, SFXN4, SGMS1, SGPP1, SGSM1, SGSM2, SH2D3A, SH2D4A, SH2D7, SH3BGR, SH3BGRL3, SH3BP2, SH3BP5L, SH3GL2, SH3GLB1, SH3GLB2, SH3KBP1, SH3RF1,
SH3RF2, SH3TC1, SHARPIN, SHB, SHC1, SHC2, SHC4, SHLD3, SHMT1, SHOC2, SHPK, SHTN1, SIAH2, SIGMAR1, SIL1, SIM2, SIN3A, SIPA1, SIPA1L1, SIRT1, SIRT6, SIVA1, SIX2, SIX5, SKA2,
SKA3, SKIC3, SKP2, SLBP, SLC11A2, SLC12A2, SLC12A6, SLC16A13, SLC16A3, SLC16A6, SLC19A2, SLC1A4, SLC20A1, SLC22A15, SLC22A4, SLC24A1, SLC25A10, SLC25A13, SLC25A19, SLC25A20, SLC25A27, SLC25A28, SLC25A3, SLC25A32, SLC25A35,
SLC25A36, SLC25A39, SLC25A4, SLC25A40, SLC26A6, SLC27A3, SLC27A4, SLC27A6, SLC29A2, SLC2A4, SLC2A4RG, SLC2A6, SLC30A7, SLC33A1, SLC33A2, SLC35A4, SLC35A5, SLC35B4, SLC35C1, SLC35D1, SLC35E1, SLC35G1, SLC35G2, SLC36A4, SLC38A1,
SLC38A2, SLC39A13, SLC39A14, SLC39A3, SLC39A6, SLC41A1, SLC44A1, SLC45A4, SLC49A4, SLC4A2, SLC4A5, SLC4A7, SLC51A, SLC60A2, SLC68A1, SLC6A6, SLC7A1, SLC7A6, SLC9A8, SLCO3A1, SLCO4A1, SLF1, SLITRK5, SLMAP, SLPI,
SLTM, SLX4IP, SLX9, SMAD2, SMAD3, SMAD5, SMAD6, SMAD7, SMARCA4, SMARCC2, SMC1B, SMC3, SMCO4, SMG5, SMG6, SMG7, SMIM13, SMIM14, SMIM30, SMIM5, SMNDC1, SMPD2, SMPD4, SMPDL3A, SNAI1,
SNAP29, SNAPC4, SNAPC5, SNAPIN, SND1, SNRK, SNRPA1, SNRPB2, SNRPD1, SNRPD3, SNRPE, SNX11, SNX12, SNX13, SNX14, SNX15, SNX17, SNX18, SNX27, SNX30, SNX33, SNX7, SNX8, SNX9, SOAT1,
SOCS2, SOCS3, SOCS4, SON, SORBS1, SOX12, SOX13, SOX7, SP4, SPAG16, SPAG7, SPART, SPAST, SPATS2, SPC24, SPCS3, SPDL1, SPECC1, SPEN, SPESP1, SPG7, SPHK1, SPHK2, SPICE1, SPIDR,
SPIN1, SPIN4, SPIRE2, SPNS1, SPOPL, SPOUT1, SPPL2A, SPR, SPRED1, SPRED2, SPRING, SPRY1, SPRY2, SPRYD7, SPSB2, SPTAN1, SPTBN1, SPTLC2, SQLE, SQSTM1, SRBD1, SRD5A1, SRF, SRGAP1, SRP54,
SRP9, SRR, SRRD, SRRM5, SRRT, SRSF1, SRSF11, SRSF2, SRSF7, SRSF9, SS18, SS18L2, SSB, SSBP1, SSBP2, SSH2, SSH3, SSNA1, SSR3, SSU72, SSX2IP, ST20, ST3GAL1, ST6GALNAC2, ST7,
ST7L, STAG1, STARD4, STARD7, STARD9, STAT1, STAT3, STAT5A, STAT5B, STAU2, STEEP1, STIL, STIP1, STK10, STK3, STK4, STKLD1, STMP1, STON2, STOX1, STOX2, STRADA, STRBP, STT3B, STX10,
STX11, STX12, STX16, STX16-NPEPL1, STX18, STX6, STXBP1, STXBP3, STXBP4, STYK1, SUB1, SUCO, SUDS3, SUFU, SUGCT, SUGP1, SULT1A1, SUN1, SUN2, SUPT3H, SUPT5H, SURF4, SURF6, SUSD1, SUSD6,
SYDE2, SYMPK, SYNCRIP, SYNJ1, SYNM, SYP, SYT17, SYVN1, TAB1, TACO1, TADA1, TADA2B, TADA3, TAF11, TAF13, TAF15, TAF1B, TAF1D, TAF3, TAF4B, TAF6, TALDO1, TANC1, TANGO2, TANGO6,
TAP1, TARBP1, TARS1, TARS2, TAS1R1, TATDN3, TBC1D10B, TBC1D13, TBC1D14, TBC1D16, TBC1D17, TBC1D2, TBC1D23, TBC1D30, TBC1D4, TBC1D9, TBC1D9B, TBCCD1, TBCD, TBCE, TBL1X, TBP, TBX2, TBX3, TCAF1,
TCEANC, TCF12, TCF25, TCF3, TCHP, TCTN1, TCTN3, TDP2, TDRD3, TDRD7, TDRKH, TEAD1, TECPR1, TEFM, TEN1, TENT4A, TENT5A, TENT5B, TES, TEX10, TEX2, TFAM, TFAP2A, TFAP2C, TFAP4,
TFB2M, TFDP2, TFE3, TFEB, TFG, TFRC, TGDS, TGFB1I1, TGFB2, TGS1, THAP10, THAP12, THAP7, THAP8, THEM4, THEM6, THOC1, THRB, THSD4, THSD8, TIA1, TICAM1, TICAM2, TICRR, TIGD1,
TIGIT, TIMCC, TIMELESS, TIMM29, TIMM44, TIMM9, TIMMDC1, TINAGL1, TIPARP, TIPIN, TJP2, TK1, TKFC, TLCD3B, TLCD4, TLCD4-RWDD3, TLE2, TLE3, TLE5, TLK1, TLL1, TLN2, TLNRD1, TLX3, TM2D1,
TM2D2, TM2D3, TM7SF3, TMA16, TMBIM4, TMBIM6, TMC1, TMC5, TMC7, TMCC2, TMCO1, TMCO4, TMED1, TMED2, TMED5, TMED7, TMED8, TMED9, TMEM106B, TMEM106C, TMEM117, TMEM127, TMEM128, TMEM131L, TMEM132A,
TMEM135, TMEM138, TMEM141, TMEM14A, TMEM165, TMEM170A, TMEM170B, TMEM179B, TMEM186, TMEM208, TMEM222, TMEM232, TMEM238, TMEM242, TMEM243, TMEM250, TMEM258, TMEM259, TMEM267, TMEM39A, TMEM41A, TMEM41B, TMEM42, TMEM44, TMEM50B,
TMEM60, TMEM65, TMEM68, TMEM69, TMEM70, TMEM79, TMEM8B, TMEM9, TMPO, TMPPE, TMTC3, TMX3, TNC, TNFAIP1, TNFAIP2, TNFRSF10A, TNFRSF10D, TNFRSF1A, TNFRSF21, TNFSF13, TNFSF9, TNIK, TNKS, TNPO1, TNRC18,
TNRC6A, TOB2, TOE1, TOMM6, TOP3A, TOP3B, TOP6BL, TOR1AIP1, TOR1B, TOR2A, TOR4A, TP53, TP53BP2, TP53I13, TP53I3, TPGS1, TPH2, TPM2, TPMT, TPP2, TPR, TPRA1, TRA2B, TRAF4, TRAF6,
TRAK1, TRAM1, TRAP1, TRAPPC10, TRAPPC13, TRAPPC2, TRAPPC2B, TRAPPC6A, TRAPPC9, TRERF1, TRIB1, TRIM11, TRIM14, TRIM2, TRIM23, TRIM25, TRIM27, TRIM28, TRIM33, TRIM37, TRIM45, TRIM47, TRIM52, TRIM62, TRIM7,
TRIM8, TRIO, TRIP10, TRIP4, TRMO, TRMT10B, TRMT11, TRMT13, TRMT1L, TRMT2A, TROAP, TRPM7, TRUB2, TSC1, TSC2, TSC22D2, TSEN15, TSEN54, TSKU, TSLIG1, TSLIG3B, TSNAX, TSNAX-DISC1, TSPAN10, TSPAN13,
TSPAN15, TSPAN31, TSPYL1, TSR2, TSR3, TSSC4, TST, TSTD3P, TTC13, TTC16, TTC21A, TTC21B, TTC24, TTC3, TTC33, TTC6, TTC9C, TTI1, TTI2, TTL, TTLL1, TTLL11, TTLL4, TUBA1A, TUBA1C,
TUBA4A, TUBA4B, TUBB4B, TUBG1, TUBGCP3, TUBGCP5, TUSC1, TUSC2, TUT7, TXLNG, TXNDC11, TXNIP, TXNL4A, TXNRD1, TYMP, TYMS, TYSND1, TYW3, TYW5, U2SURP, UACA, UAP1, UBA52, UBALD1, UBALD2,
UBAP2L, UBC, UBE2A, UBE2D2, UBE2D3, UBE2F, UBE2F-SCLY, UBE2G1, UBE2J1, UBE2L5, UBE2M, UBE2O, UBE2Q2, UBE2V1, UBE2V2, UBE2Z, UBE3B, UBE3D, UBE4B, UBQLN4, UBR1, UBR2, UBR5, UBR7, UBTD1,
UBTF, UBXN1, UBXN2B, UBXN7, UCHL3, UCHL5, UCK2, UCKL1, UCP2, UFD1, UFSP2, UGCG, UGGT1, UGGT2, UHRF2, ULBP1, ULK3, UNC13D, UNC45A, UNC50, UNC5B, UPF1, UPRT, UQCC1, UQCC5,
UQCR11, UQCRB, UQCRQ, UROS, USP12, USP15, USP19, USP20, USP22, USP3, USP33, USP35, USP36, USP37, USP39, USP42, USP43, USP47, USP49, USP54, USP8, USP9X, USPL1, UST, UTP14A,
UTP18, UTP3, UTRN, UTS2B, UVRAG, UVSSA, VAC14, VAMP2, VAMP4, VAPA, VAV2, VAV3, VDAC1, VEZT, VGF, VGLL4, VHL, VIM, VIRMA, VMA12, VMA21, VMA22, VPS13B, VPS13C, VPS13D,
VPS18, VPS26B, VPS26C, VPS29, VPS33B, VPS35, VPS36, VPS37A, VPS4B, VPS51, VPS9D1, VSIG10, VSIG8, VTI1B, VWA8, WAC, WAPL, WARS1, WARS2, WAS, WASF1, WASHC5, WASL, WBP11, WBP4,
WDFY3, WDHD1, WDR11, WDR19, WDR20, WDR25, WDR31, WDR35, WDR36, WDR37, WDR4, WDR41, WDR45, WDR45B, WDR53, WDR62, WDR7, WDR76, WDR89, WDR90, WDSUB1, WHAMM, WNK1, WNK3, WNT2B,
WNT7B, WWC2, WWOX, WWTR1, XBP1, XK, XKR9, XPA, XPO1, XPO5, XPO6, XPO7, XRCC3, XRN1, XRN2, XTBD1, XXYLT1, XYLB, YAF2, YAP1, YARS1, YBEY, YBX2, YDJC, YIPF2,
YIPF6, YJU2, YPEL5, YTHDC2, YTHDF2, YTHDF3, YWHAQ, YWHAZ, YY1, YY1AP1, ZBED11, ZBTB1, ZBTB18, ZBTB20, ZBTB21, ZBTB32, ZBTB35, ZBTB4, ZBTB41, ZBTB49, ZBTB5, ZBTB7B, ZBTB9, ZC3H11D, ZC3H12A,
ZC3H6, ZC3H7A, ZC3HAV1, ZC3HAV1L, ZCCHC14, ZCCHC2, ZCCHC4, ZCCHC9, ZCWPW1, ZDHHC12, ZDHHC16, ZDHHC19, ZDHHC2, ZDHHC23, ZDHHC24, ZDHHC3, ZDHHC5, ZER1, ZFAND1, ZFAND3, ZFAND5, ZFAND6, ZFAT, ZFP1, ZFP14,
ZFP36, ZFP36L2, ZFP62, ZFP91, ZFP91-CNTF, ZFPL1, ZFPM2, ZFTRAF1, ZFX, ZFYVE1, ZFYVE21, ZFYVE9, ZGPAT, ZGRF1, ZHX1-C8orf76, ZHX2, ZIC2, ZKSCAN2, ZMIZ1, ZMPSTE24, ZNF12, ZNF142, ZNF143, ZNF160, ZNF174,
ZNF18, ZNF181, ZNF195, ZNF205, ZNF230, ZNF26, ZNF268, ZNF277, ZNF280B, ZNF280D, ZNF326, ZNF335, ZNF34, ZNF35, ZNF367, ZNF394, ZNF398, ZNF407, ZNF408, ZNF410, ZNF425, ZNF436, ZNF449, ZNF451, ZNF487,
ZNF488, ZNF503, ZNF510, ZNF514, ZNF517, ZNF543, ZNF564, ZNF576, ZNF589, ZNF622, ZNF627, ZNF638, ZNF639, ZNF644, ZNF654, ZNF668, ZNF669, ZNF670, ZNF670-ZNF695, ZNF672, ZNF674, ZNF688, ZNF695, ZNF696, ZNF697,
ZNF709, ZNF740, ZNF75D, ZNF76, ZNF770, ZNF775, ZNF780A, ZNF786, ZNF787, ZNF789, ZNF79, ZNF8, ZNF821, ZNF823, ZNF839, ZNF843, ZNF852, ZNF860, ZNFX1, ZNHIT1, ZNHIT2, ZNRD2, ZNRF1, ZNRF2, ZP3,
ZRANB3, ZSCAN12, ZSCAN16, ZSCAN21, ZSCAN25, ZSCAN32, ZSWIM4, ZSWIM6, ZSWIM7, ZWILCH, ZXDB, ZYG11A, ZZEF1
